# puberty and gonadal disorders

Organism: Homo sapiens
Source: Harmonizome dataset GWASdb SNP-Phenotype Associations
Set type: phenotype
Association: gene-phenotype associations by manual GWAS curation
Measurement: genetic association by data aggregation from genome-wide association and other genetic association studies

Genes (98):
- MCM8 (minichromosome maintenance 8 homologous recombination repair factor)
- TMEM150B (transmembrane protein 150B)
- UIMC1 (ubiquitin interaction motif containing 1)
- SHBG (sex hormone binding globulin)
- BRSK1 (BR serine/threonine kinase 1)
- PRIM1 (DNA primase subunit 1)
- HELQ (helicase, POLQ like)
- SYCP2L (synaptonemal complex protein 2 like)
- RHBDL2 (rhomboid like 2)
- PRRC2A (proline rich coiled-coil 2A)
- LIN28B (lin-28 RNA binding posttranscriptional regulator B)
- ZNF483 (zinc finger protein 483)
- ASH2L (ASH2 like, histone lysine methyltransferase complex subunit)
- TLK1 (tousled like kinase 1)
- RXRG (retinoid X receptor gamma)
- SKOR2 (SKI family transcriptional corepressor 2)
- POLG (DNA polymerase gamma, catalytic subunit)
- FNDC4 (fibronectin type III domain containing 4)
- CCDC85A (coiled-coil domain containing 85A)
- TDRD3 (tudor domain containing 3)
- CYP19A1 (cytochrome P450 family 19 subfamily A member 1)
- EXO1 (exonuclease 1)
- NLRP11 (NLR family pyrin domain containing 11)
- CRTC1 (CREB regulated transcription coactivator 1)
- GAB2 (GRB2 associated binding protein 2)
- TRIM66 (tripartite motif containing 66)
- BEGAIN (brain enriched guanylate kinase associated)
- RBM6 (RNA binding motif protein 6)
- METAP1D (methionyl aminopeptidase type 1D, mitochondrial)
- KLHDC8B (kelch domain containing 8B)
- FTO (FTO alpha-ketoglutarate dependent dioxygenase)
- NUSAP1 (nucleolar and spindle associated protein 1)
- KDM3B (lysine demethylase 3B)
- PHF21A (PHD finger protein 21A)
- KPNA3 (karyopherin subunit alpha 3)
- EEFSEC (eukaryotic elongation factor, selenocysteine-tRNA specific)
- AKT3 (AKT serine/threonine kinase 3)
- BANP (BTG3 associated nuclear protein)
- OLFM2 (olfactomedin 2)
- LRP1B (LDL receptor related protein 1B)
- PNP (purine nucleoside phosphorylase)
- ECE2 (endothelin converting enzyme 2)
- ADGRA2 (adhesion G protein-coupled receptor A2)
- SLC14A2 (solute carrier family 14 member 2)
- SPOCK1 (SPARC (osteonectin), cwcv and kazal like domains proteoglycan 1)
- SLC44A4 (solute carrier family 44 member 4)
- TLE4 (TLE family member 4, transcriptional corepressor)
- ACKR1 (atypical chemokine receptor 1 (Duffy blood group))
- RORA (RAR related orphan receptor A)
- TACR3 (tachykinin receptor 3)
- PRKCE (protein kinase C epsilon)
- TRAF3IP2-AS1 (TRAF3IP2 antisense RNA 1)
- FLJ32955
- KIRREL3 (kirre like nephrin family adhesion molecule 3)
- IQCH (IQ motif containing H)
- B3GALNT1 (beta-1,3-N-acetylgalactosaminyltransferase 1 (Globoside blood group))
- CNTNAP4 (contactin associated protein family member 4)
- DYNC1H1 (dynein cytoplasmic 1 heavy chain 1)
- DSCAML1 (DS cell adhesion molecule like 1)
- UNC13C (unc-13 homolog C)
- HTR4 (5-hydroxytryptamine receptor 4)
- AGAP1 (ArfGAP with GTPase domain, ankyrin repeat and PH domain 1)
- MYOCD (myocardin)
- ADRA1D (adrenoceptor alpha 1D)
- HAO1 (hydroxyacid oxidase 1)
- ZFHX4 (zinc finger homeobox 4)
- SGIP1 (SH3GL interacting endocytic adaptor 1)
- ANTXR1 (ANTXR cell adhesion molecule 1)
- RNF44 (ring finger protein 44)
- NKX2-1 (NK2 homeobox 1)
- CYP4B1 (cytochrome P450 family 4 subfamily B member 1)
- NTM (neurotrimin)
- BANK1 (B cell scaffold protein with ankyrin repeats 1)
- VCAN (versican)
- MYO16 (myosin XVI)
- DAPP1 (dual adaptor of phosphotyrosine and 3-phosphoinositides 1)
- DLGAP2 (DLG associated protein 2)
- TTC41P (tetratricopeptide repeat domain 41, pseudogene)
- PRDM5 (PR/SET domain 5)
- SHISAL2A (shisa like 2A)
- DYNC2H1 (dynein cytoplasmic 2 heavy chain 1)
- EHD3 (EH domain containing 3)
- NCKAP5 (NCK associated protein 5)
- DAZAP1 (DAZ associated protein 1)
- LRRC41 (leucine rich repeat containing 41)
- PADI2 (peptidyl arginine deiminase 2)
- MCTP1 (multiple C2 and transmembrane domain containing 1)
- PLEKHA8 (pleckstrin homology domain containing A8)
- FKBP14 (FKBP prolyl isomerase 14)
- NDUFA11 (NADH:ubiquinone oxidoreductase subunit A11)
- ZRANB2-DT (ZRANB2 divergent transcript)
- PRKN (parkin RBR E3 ubiquitin protein ligase)
- WRN (WRN RecQ like helicase)
- ARHGAP22 (Rho GTPase activating protein 22)
- SCRN1 (secernin 1)
- PRIMPOL (primase and DNA directed polymerase)
- PRPF31 (pre-mRNA processing factor 31)
- EGF (epidermal growth factor)

Link: http://jjwanglab.org/gwasdb/gwasdb2/gwasdb2/go_trait/HP:0008373
